# Rho protein signal transduction (GO:0007266)

Organism: Caenorhabditis elegans
Source: WormEnrichr library Coexpression Predicted GO Biological Process 2018
Set type: genes predicted for the term from their co-expression with genes already linked to it

Genes (200):
afd-1, aff-1, ain-1, ajm-1, alg-1, apb-1, apl-1, apm-1, aqp-2, arf-1, ark-1, arx-6, asd-2, atf-2, atgp-1, B0198.3, bicd-1, blmp-1, C17H11.6, cap-1, casc-3, cbp-1, ccep-290, ced-11, ceh-20,
ceh-34, ceh-48, ceh-88, cfz-2, clec-78, cnt-2, cog-1, coh-1, col-121, col-76, crb-1, csk-1, csnk-1, cst-1, cwn-2, daf-19, dct-1, ddr-1, deb-1, dep-1, dgn-1, dlg-1, dpy-10, dpy-14, dpy-17,
dpy-23, dpy-27, dpy-7, dsh-1, dyf-19, dys-1, eat-16, ebax-1, efn-2, egl-30, egl-44, egl-46, elt-3, elt-6, exc-4, exc-5, exc-7, exc-9, eya-1, F11E6.8, F14B4.1, F43B10.1, F47G4.4, fos-1, frm-2,
ftt-2, gap-2, gei-4, gid-2, gldi-4, gldi-7, goa-1, gpb-1, grdn-1, gsk-3, hbl-1, his-71, hlb-1, hlh-30, hmp-1, hmr-1, iff-2, ina-1, jac-1, jmjd-3.1, kal-1, kin-20, klc-2, ldb-1, let-526,
let-60, let-607, lgl-1, lin-1, lin-17, lin-66, lit-1, lrch-1, mab-20, mab-31, madd-2, magi-1, marc-4, mbk-2, mec-6, mec-8, mel-11, mig-10, mig-13, mig-15, mig-6, mps-2, myrf-2, nab-1, nhr-25,
nhr-3, nhr-49, nsy-4, ntl-2.1, pat-4, peb-1, pha-4, pkn-1, plx-2, pmk-3, pptr-1, pros-1, ptp-3, ptrn-1, puf-9, rab-11.1, rab-6.2, rabr-1, rgl-1, rhgf-2, rho-1, ric-3, rrc-1, sax-3, sdn-1,
sdpn-1, sek-1, sem-4, shn-1, smp-1, snf-1, soc-2, sor-1, sox-2, spc-1, sqst-1, sqt-3, strm-1, sup-12, sup-26, sup-37, syd-2, syg-2, sym-2, tag-196, tag-343, tlp-1, toca-1, tol-1, tsp-14,
ttx-1, twk-11, twk-31, uig-1, unc-112, unc-115, unc-129, unc-130, unc-44, unc-5, unc-53, unc-6, unc-70, unc-83, unc-84, unc-97, vab-23, vab-3, vab-9, vav-1, Y53F4B.20, Y67D8C.9, zag-1, zfh-2, zfp-1
